Organism: Homo sapiens
Source: miEAA, NPInter mature

microRNAs (19):
- hsa-miR-1287-5p
- hsa-miR-135a-5p
- hsa-miR-135b-3p
- hsa-miR-2053
- hsa-miR-22-3p
- hsa-miR-223-3p
- hsa-miR-320a-3p
- hsa-miR-320b
- hsa-miR-320c
- hsa-miR-320d
- hsa-miR-320e
- hsa-miR-324-3p
- hsa-miR-371a-3p
- hsa-miR-4279
- hsa-miR-490-3p
- hsa-miR-544b
- hsa-miR-649
- hsa-miR-877-3p
- hsa-miR-98-5p

microRNA set: ARNT
